GO term: exosome (RNase complex)
Species: Nakaseomyces glabratus CBS 138
Database: Gene Ontology annotations
Description: A ribonuclease complex that has 3-prime to 5-prime exoribonuclease activity and possibly endoribonuclease activity, producing 5-prime-phosphomonoesters. Participates in a multitude of cellular RNA processing and degradation events preventing nuclear export and/or translation of aberrant RNAs. Restricted to processing linear and circular single-stranded RNAs (ssRNA) only. RNAs with complex secondary structures may have to be unwound or pre-processed by co-factors prior to entering the complex, esp if the 3-prime end is structured.
Identifier: GO:0000178
Synonyms: exosome (ribonucleasease complex); exosome multienzyme ribonuclease complex
Parent terms: is a exoribonuclease complex; part of intracellular anatomical structure
Aspect: cellular component
Evidence codes: IEA electronic annotation

Genes annotated directly: part of, IEA (9):
CAGL0H07205g, CAGL0H10384g, CAGL0G09317g, CAGL0J00275g, CAGL0B01463g, CAGL0J07458g, CAGL0E02585g, CAGL0G03113g, CAGL0H04411g
